# mitochondrial translation

Organism: Mus musculus
Source: Gene Ontology annotations
Aspect: biological process
Evidence codes: IBA biological aspect of ancestor; IC inferred by curator; IEA electronic annotation; IMP mutant phenotype; ISO sequence orthology; ISS sequence or structural similarity; NAS non-traceable author statement

The chemical reactions and pathways resulting in the formation of a protein in a mitochondrion. This is a ribosome-mediated process in which the information in messenger RNA (mRNA) is used to specify the sequence of amino acids in the protein; the mitochondrion has its own ribosomes and transfer RNAs, and uses a genetic code that differs from the nuclear code.

Genes annotated directly (90):
- Mrpl18 (mitochondrial ribosomal protein L18): involved in, NAS PMID:27023846
- Mrps17 (mitochondrial ribosomal protein S17): involved in, NAS PMID:27023846; ISS PMID:11402041
- Ptcd3 (pentatricopeptide repeat domain 3): involved in, NAS PMID:27023846; IEA; ISS; IBA; 1 more
- Mrpl52 (mitochondrial ribosomal protein L52): involved in, NAS PMID:27023846; IEA
- Mrps16 (mitochondrial ribosomal protein S16): involved in, NAS PMID:27023846; ISS PMID:11402041
- Mrpl47 (mitochondrial ribosomal protein L47): involved in, NAS PMID:27023846; IBA
- Mrps33 (mitochondrial ribosomal protein S33): involved in, NAS PMID:27023846
- Gatc (glutamyl-tRNA amidotransferase subunit C): involved in, IBA; IEA; ISO
- Mrpl53 (mitochondrial ribosomal protein L53): involved in, NAS PMID:27023846
- Mrps23 (mitochondrial ribosomal protein S23): involved in, NAS PMID:27023846
- Mrpl51 (mitochondrial ribosomal protein L51): involved in, NAS PMID:27023846; ISS PMID:11402041
- Mrpl21 (mitochondrial ribosomal protein L21): involved in, NAS PMID:27023846; IBA
- Mrps2 (mitochondrial ribosomal protein S2): involved in, NAS PMID:27023846; ISS PMID:11402041
- Mrps18c (mitochondrial ribosomal protein S18C): involved in, NAS PMID:27023846
- Mrpl35 (mitochondrial ribosomal protein L35): involved in, NAS PMID:27023846
- Mrpl24 (mitochondrial ribosomal protein L24): involved in, NAS PMID:27023846
- Mrpl32 (mitochondrial ribosomal protein L32): involved in, NAS PMID:27023846; IBA
- Mrpl13 (mitochondrial ribosomal protein L13): involved in, NAS PMID:27023846
- Mrps24 (mitochondrial ribosomal protein S24): involved in, NAS PMID:27023846; ISS
- Mrpl11 (mitochondrial ribosomal protein L11): involved in, NAS PMID:27023846
- Mrpl41 (mitochondrial ribosomal protein L41): involved in, NAS PMID:27023846
- Mrps9 (mitochondrial ribosomal protein S9): involved in, NAS PMID:27023846
- Mrpl36 (mitochondrial ribosomal protein L36): involved in, NAS PMID:27023846
- Mrpl14 (mitochondrial ribosomal protein L14): involved in, NAS PMID:27023846
- Mrpl37 (mitochondrial ribosomal protein L37): involved in, NAS PMID:27023846
- Mrps21 (mitochondrial ribosomal protein S21): involved in, NAS PMID:27023846; ISS PMID:11402041
- Mrpl48 (mitochondrial ribosomal protein L48): involved in, NAS PMID:27023846; IBA
- Gadd45gip1 (growth arrest and DNA-damage-inducible, gamma interacting protein 1): involved in, NAS PMID:27023846; IEA; ISO
- Mrpl33 (mitochondrial ribosomal protein L33): involved in, NAS PMID:27023846
- Mrps26 (mitochondrial ribosomal protein S26): involved in, NAS PMID:27023846
- Mrpl45 (mitochondrial ribosomal protein L45): involved in, NAS PMID:27023846; ISS; ISO
- Mrps12 (mitochondrial ribosomal protein S12): involved in, NAS PMID:27023846; ISS PMID:11402041
- Mrpl50 (mitochondrial ribosomal protein L50): involved in, NAS PMID:27023846
- Mrps5 (mitochondrial ribosomal protein S5): involved in, NAS PMID:27023846
- Mrps7 (mitchondrial ribosomal protein S7): involved in, NAS PMID:27023846; ISS
- Mrps30 (mitochondrial ribosomal protein S30): involved in, NAS PMID:27023846
- Mrpl44 (mitochondrial ribosomal protein L44): involved in, NAS PMID:27023846
- Gatb (glutamyl-tRNA amidotransferase subunit B): involved in, IBA; IEA; ISO
- Mrpl19 (mitochondrial ribosomal protein L19): involved in, NAS PMID:27023846
- Mrps35 (mitochondrial ribosomal protein S35): involved in, NAS PMID:27023846; IEA
- Mrps14 (mitochondrial ribosomal protein S14): involved in, NAS PMID:27023846; IBA; IEA; ISO
- Mrpl16 (mitochondrial ribosomal protein L16): involved in, NAS PMID:27023846; IBA
- Mrpl55 (mitochondrial ribosomal protein L55): involved in, NAS PMID:27023846
- Aurkaip1 (aurora kinase A interacting protein 1): involved in, NAS PMID:27023846
- Mrps6 (mitochondrial ribosomal protein S6): involved in, NAS PMID:27023846; ISS PMID:11402041
- Fastkd2 (FAST kinase domains 2): involved in, ISS; IEA; ISO
- Mrpl23 (mitochondrial ribosomal protein L23): involved in, NAS PMID:27023846; IBA
- Mrpl22 (mitochondrial ribosomal protein L22): involved in, NAS PMID:27023846
- Mrps11 (mitochondrial ribosomal protein S11): involved in, NAS PMID:27023846; ISS PMID:11402041
- Mrpl38 (mitochondrial ribosomal protein L38): involved in, NAS PMID:27023846
- Dap3 (death associated protein 3): involved in, NAS PMID:27023846; ISS; IEA; ISO
- Chchd1 (coiled-coil-helix-coiled-coil-helix domain containing 1): involved in, NAS PMID:27023846; IEA
- Mrpl2 (mitochondrial ribosomal protein L2): involved in, NAS PMID:27023846; IBA
- Mrpl10 (mitochondrial ribosomal protein L10): involved in, NAS PMID:27023846
- Tufm (Tu translation elongation factor, mitochondrial): involved in, ISS
- Mrps18b (mitochondrial ribosomal protein S18B): involved in, NAS PMID:27023846; IEA; ISS PMID:11402041
- Mrpl30 (mitochondrial ribosomal protein L30): involved in, NAS PMID:27023846
- Mrpl42 (mitochondrial ribosomal protein L42): involved in, NAS PMID:27023846
- Mrps34 (mitochondrial ribosomal protein S34): involved in, IMP PMID:25816300; NAS PMID:27023846; IBA; IEA; 1 more
- Tsfm (Ts translation elongation factor, mitochondrial): involved in, ISS; IEA
- Mrpl39 (mitochondrial ribosomal protein L39): involved in, NAS PMID:27023846
- Mrpl20 (mitochondrial ribosomal protein L20): involved in, NAS PMID:27023846
- Mrpl34 (mitochondrial ribosomal protein L34): involved in, NAS PMID:27023846
- Gfm2 (G elongation factor, mitochondrial 2): involved in, ISS; IBA; IEA; ISO
- Mrpl17 (mitochondrial ribosomal protein L17): involved in, NAS PMID:27023846; IBA
- Mrpl58 (mitochondrial ribosomal protein L58): involved in, NAS PMID:27023846
- Mrps10 (mitochondrial ribosomal protein S10): involved in, NAS PMID:27023846
- Mrpl3 (mitochondrial ribosomal protein L3): involved in, NAS PMID:27023846
- Mrpl4 (mitochondrial ribosomal protein L4): involved in, NAS PMID:27023846
- Mrps28 (mitochondrial ribosomal protein S28): involved in, NAS PMID:27023846; ISS; IBA; IEA; 1 more
- Mrpl43 (mitochondrial ribosomal protein L43): involved in, NAS PMID:27023846; IEA; IBA
- Mrpl40 (mitochondrial ribosomal protein L40): involved in, NAS PMID:27023846
- Mrpl28 (mitochondrial ribosomal protein L28): involved in, NAS PMID:27023846
- Mrps25 (mitochondrial ribosomal protein S25): acts upstream of or within, IC PMID:11023686 | involved in, NAS PMID:27023846; IBA
- Mrps27 (mitochondrial ribosomal protein S27): involved in, NAS PMID:27023846; ISS; IEA; ISO
- Mrpl49 (mitochondrial ribosomal protein L49): involved in, NAS PMID:27023846
- Mrps31 (mitochondrial ribosomal protein S31): involved in, NAS PMID:27023846
- Mrpl1 (mitochondrial ribosomal protein L1): involved in, NAS PMID:27023846
- Qrsl1 (glutaminyl-tRNA synthase (glutamine-hydrolyzing)-like 1): acts upstream of or within, IMP PMID:24579914 | involved in, IBA; IEA; ISO
- Mtg2 (mitochondrial ribosome associated GTPase 2): involved in, IEA; ISO
- Mrpl27 (mitochondrial ribosomal protein L27): involved in, NAS PMID:27023846
- Mrpl15 (mitochondrial ribosomal protein L15): involved in, NAS PMID:27023846
- Mrpl54 (mitochondrial ribosomal protein L54): involved in, NAS PMID:27023846
- Mrpl46 (mitochondrial ribosomal protein L46): involved in, NAS PMID:27023846
- Mrps22 (mitochondrial ribosomal protein S22): involved in, NAS PMID:27023846
- Mrpl57 (mitochondrial ribosomal protein L57): involved in, NAS PMID:27023846; ISS PMID:11402041
- Mrps18a (mitochondrial ribosomal protein S18A): involved in, NAS PMID:27023846; ISS PMID:11402041
- Mrpl9 (mitochondrial ribosomal protein L9): involved in, NAS PMID:27023846; IBA
- Mrps15 (mitochondrial ribosomal protein S15): involved in, NAS PMID:27023846; ISS PMID:11402041
- Mrpl12 (mitochondrial ribosomal protein L12): involved in, NAS PMID:27023846

Genes annotated directly: involved in, IBA (4):
- Hars2 (histidyl-tRNA synthetase 2)
- Iars2 (isoleucine-tRNA synthetase 2, mitochondrial)
- Lars2 (leucyl-tRNA synthetase, mitochondrial)
- Rars2 (arginyl-tRNA synthetase 2, mitochondrial)

Complexes and other annotated entities (2):
- 28S mitochondrial small ribosomal subunit: involved in, NAS PMID:27023846
- 39S mitochondrial large ribosomal subunit: involved in, NAS PMID:27023846

Further genes annotated to more specific terms (15):
Aars2, Dars2, Ears2, Gars1, Gfm1, Mrrf, Mtif2, Mtif3, Mtres1, Mtrf1, Mtrf1l, Mtrfr, Sars2, Wars2, Yars2

Identifier: GO:0032543
Synonyms: mitochondrial protein anabolism; mitochondrial protein biosynthesis; mitochondrial protein formation; mitochondrial protein synthesis; mitochondrial protein translation
Parent terms: is a translation; part of mitochondrial gene expression
Child terms with annotated genes: mitochondrial translational initiation (2); mitochondrial translational elongation (7); mitochondrial translational termination (4); tRNA aminoacylation for mitochondrial protein translation (7)
